9+2 motile cilium
Macaca mulatta, Gene Ontology annotations

A motile cilium where the axoneme has a ring of nine outer microtubule doublets plus two central microtubules (and is therefore called a 9+2 axoneme).

Identifier: GO:0097729
Synonyms: motile 9+2 cilium
Parent terms: is a motile cilium
Child terms with annotated genes: sperm flagellum (199)
Aspect: cellular component
Evidence codes: IBA biological aspect of ancestor; IEA electronic annotation

Genes annotated directly (4):
- CFAP221 (cilia and flagella associated protein 221): is active in, IBA | located in, IEA
- DNAH5 (dynein axonemal heavy chain 5): is active in, IBA | located in, IEA
- DNAH9 (dynein axonemal heavy chain 9): is active in, IBA | located in, IEA
- KATNIP (katanin interacting protein): is active in, IEA

Genes annotated directly: located in, IEA (16):
LOC100424218 CFAP43 RSPH1 ODAD4 CROCC NME5 DNAI2 ENKUR RSPH9 CFAP52 DNAH8 IQUB DNALI1 DNAI1 CFAP45 AK8

Genes annotated directly: is active in, IBA (5):
DNAH7, DYNC2H1, DNAH6, DNAH3, DNAH2

Further genes annotated to more specific terms (181):
TSSK6, TSSK4, STPG3, DNHD1, LOC718515, USP26, CD52, CATSPER1, NHERF1, ATP1B1, TEKT2, DYNLT4, CATSPER3, FSCB, TCP11, TUBB3, CLXN, SPATA7, TEKT5, CETN1, SPMIP9, AK1, LYZL6, PSMA6, ATP1A1,
ATP1B3, HYAL3, IFT27, SPEF2, CCR6, FSIP2, KCNU1, LRRC46, RAP1A, CIMAP1A, DRC3, CFAP20, ABHD2, CFAP276, LRRC23, DNAH10, IL4I1, MORN5, SPMIP6, CST11, LDHC, SPAG16, LYZL4, VPS13A, SPMIP8,
DUSP21, AK7, HVCN1, DEFB1, TEX55, ATG16L1, PRKACA, C14H11orf42, SEPTIN6, CCDC146, F6V1S9, SEPTIN7, CFAP65, CFAP77, AKAP4, SLC26A8, CATSPER4, CFAP107, PFKM, LOC702140, CATSPERZ, PACRG, CIMIP2C, TTLL8, SPAG6,
PIERCE2, TUBB, GK2, ATP2B4, SPACA3, GABARAP, DRC4, RHO, CUL3, CALM3, SPACA9, KIF9, SPATA3, PMFBP1, TXNDC2, CATSPERG, WBP2NL, SPACA5, SEPTIN2, CIMIP4, CFAP58, DRC5, SPATA19, TBC1D21, CABYR,
SPA17, IFT172, CFAP161, EFCAB6, AKAP3, MNS1, HYDIN, WDR19, PIERCE1, ODF1, NME8, CNBD2, SELENOI, TTLL3, EFHB, MROH2B, SPAG8, EFCAB9, CFAP69, TUBB2B, CFAP57, TACR1, ZMYND12, BBOF1, ATP1A4,
CFAP90, ADGB, TUBB1, SPMIP11, SLC26A3, SPINLW1, QRICH2, PGK2, TACR3, DNAJB13, IRGC, TTC29, CIMAP1B, TUBB4A, CCDC181, TOMM20, DRC8, DRC9, ODAD3, CFAP61, TEKT3, SEPTIN12, PTCHD3, TSGA10, TUBA4A,
DNAH1, CATSPERE, CCDC42, RIBC2, TSSK3, TEKT4, TMEM232, TACR2, AK2, TEKTIP1, KIF2A, CFAP95, CCDC34, SEPTIN4, SLIRP, RSPH6A, RIBC1, TPPP2, CFAP210, CETN2, SLC9B2, UNC119B, DCDC2C, SAXO1, NME7,
CFAP68, CABS1, EFHC2, CIMIP2A, SPMIP10, SQSTM1
